non-syndromic X-linked intellectual disability
Mus musculus, Alliance of Genome Resources disease annotations

A non-syndromic intellectual disability characterized by a X-linked inheritance pattern.

Identifier: DOID:0050776
Synonyms: X-linked non-specific mental retardation
Parent terms: is a non-syndromic intellectual disability; is a X-Linked Intellectual Developmental Disorders
Child terms with annotated genes: non-syndromic X-linked intellectual developmental disorder 111 (1); non-syndromic X-linked intellectual disability 106 (1); non-syndromic X-linked intellectual disability 104 (1); non-syndromic X-linked intellectual disability 19 (1); non-syndromic X-linked intellectual disability 103 (1); non-syndromic X-linked intellectual disability ARX-related (1); non-syndromic X-linked intellectual disability 21 (1); non-syndromic X-linked intellectual disability 58 (1); non-syndromic X-linked intellectual disability 99 (1); non-syndromic X-linked intellectual disability 50 (2); non-syndromic X-linked intellectual disability 9 (1); non-syndromic X-linked intellectual disability 96 (1); non-syndromic X-linked intellectual disability 105 (1); non-syndromic X-linked intellectual disability 1 (2); non-syndromic X-linked intellectual disability 100 (1); non-syndromic X-linked intellectual disability 90 (1); non-syndromic X-linked intellectual disability 98 (1); non-syndromic X-linked intellectual disability 93 (1); non-syndromic X-linked intellectual disability 97 (1); non-syndromic X-linked intellectual disability 101 (1); non-syndromic X-linked intellectual disability 63 (2); non-syndromic X-linked intellectual disability 30 (1); non-syndromic X-linked intellectual disability 107 (1); non-syndromic X-linked intellectual disability 41 (1); non-syndromic X-linked intellectual disability 72 (1)
Evidence codes: IEA electronic annotation; TAS traceable author statement

Associated genes (13):
- Fgd1 (FYVE, RhoGEF and PH domain containing 1): implicated via orthology, IEA based on FGD1 (Hsa)
- Dlg3 (discs large MAGUK scaffold protein 3): implicated, TAS (Dlg3<tm1Grnt>) PMID:27466188
- Acsl4 (acyl-CoA synthetase long-chain family member 4): implicated via orthology, IEA based on Acsl (Dme)
- Fgf13 (fibroblast growth factor 13): implicated via orthology, IEA based on FGF13 (Hsa)
- Cstf2 (cleavage stimulation factor, 3' pre-RNA subunit 2): implicated via orthology, IEA based on CSTF2 (Hsa)
- Srpk3 (serine/arginine-rich protein specific kinase 3): implicated via orthology, IEA based on SRPK3 (Hsa)
- Zmym3 (zinc finger, MYM-type 3): implicated via orthology, IEA based on ZMYM3 (Hsa)
- Iqsec2 (IQ motif and Sec7 domain 2): implicated, TAS (Iqsec2<em1Frk>) PMID:31978606; TAS (Iqsec2<em1Csbg>) PMID:31439632
- Thada (thyroid adenoma associated): implicated via orthology, IEA based on TRM732 (Sce)
- Gdi1 (GDP dissociation inhibitor 1): implicated, TAS (Gdi1<tm1Toni>) PMID:18829665 | implicated via orthology, IEA based on GDI1 (Hsa)
- Ftsj1 (FtsJ RNA 2'-O-methyltransferase 1): implicated via orthology, IEA based on TRM7 (Sce)
- Alx4 (aristaless-like homeobox 4): implicated via orthology, IEA based on alr-1 (Cel)
- Acsl3 (acyl-CoA synthetase long-chain family member 3): implicated via orthology, IEA based on Acsl (Dme)

Further genes annotated to more specific terms (21):
Usp27x Rab39b Mid2 Steep1 Zfp711 Arx Slitrk2 Nexmif Ogt Brwd3 Huwe1 Syn1 Pak3 Usp9x Syp Kif4 Klhl15 Tspan7 Il1rapl1 Frmpd4 Rps6ka3
